Organism: Mus musculus
Source: Alliance of Genome Resources curated wild-type expression
Aspect: anatomical structure

Genes expressed here (22):
- Cdh1 (cadherin 1): (TS19, immunohistochemistry) PMID:10395010; (TS20, immunohistochemistry) PMID:10395010
- Dnmt1 (DNA methyltransferase 1): (TS20, RT-PCR) PMID:31530896; (TS19, RT-PCR) PMID:31530896
- Dnmt3a (DNA methyltransferase 3A): (TS19, RT-PCR) PMID:31530896; (TS20, RT-PCR) PMID:31530896
- Dnmt3b (DNA methyltransferase 3B): (TS20, RT-PCR) PMID:31530896; (TS19, RT-PCR) PMID:31530896
- Erbb3 (erb-b2 receptor tyrosine kinase 3): (TS20, immunohistochemistry) PMID:10545246; (TS19, immunohistochemistry) PMID:10545246
- Fgfr1 (fibroblast growth factor receptor 1): (TS20, RNA in situ) PMID:1667382
- Htra1 (HtrA serine peptidase 1): (TS20, RNA in situ) PMID:14973287
- Itga3 (integrin alpha 3): (TS20, immunohistochemistry) PMID:10079228
- Itgb1 (integrin beta 1 (fibronectin receptor beta)): (TS20, immunohistochemistry) PMID:10079228
- Lhx9 (LIM homeobox protein 9): (TS19, RNA in situ) PMID:10960788; (TS19, RNA in situ) PMID:10706291
- Mfge8 (milk fat globule EGF and factor V/VIII domain containing): (TS19, RNA in situ) PMID:10960788; (TS20, RNA in situ) PMID:10960788; 1 more
- Nr5a1 (nuclear receptor subfamily 5, group A, member 1): (TS19, immunohistochemistry) PMID:31530896
- Ntrk3 (neurotrophic tyrosine kinase, receptor, type 3): (TS19, RNA in situ) PMID:8223273
- Pbx1 (pre B cell leukemia homeobox 1): (TS19, immunohistochemistry) PMID:11118899
- Pdgfrb (platelet derived growth factor receptor, beta polypeptide): (TS20, RNA in situ) PMID:8018985
- Sox9 (SRY (sex determining region Y)-box 9): (TS19, immunohistochemistry) PMID:35317954
- Sry (sex determining region of Chr Y): (TS20, RT-PCR) PMID:31530896; (TS19, RT-PCR) PMID:31530896
- Tcf21 (transcription factor 21): (TS20, RNA in situ) PMID:9545521
- Tet1 (tet methylcytosine dioxygenase 1): (TS20, RT-PCR) PMID:31530896; (TS19, RT-PCR) PMID:31530896
- Tet2 (tet methylcytosine dioxygenase 2): (TS20, RT-PCR) PMID:31530896; (TS19, RT-PCR) PMID:31530896
- Tet3 (tet methylcytosine dioxygenase 3): (TS20, RT-PCR) PMID:31530896; (TS19, RT-PCR) PMID:31530896
- Wt1 (WT1 transcription factor): (TS19, RT-PCR) PMID:31530896; (TS20, RT-PCR) PMID:31530896

Structure: gonadal mesenchyme
Identifier: EMAPA:17385
Parent terms: is a reproductive system mesenchyme; part of gonad
